Set: BL1931 (PPP1R10)
Species: Homo sapiens
Database: Harmonizome dataset NURSA Protein Complexes
Set type: protein complex
Association: protein-protein complex associations by identification of protein in complex recovered using IP-MS
Measurement: protein complex by immuno-precipitation followed by mass spectrometry

Genes (132):
RPL10A RPLP0 ALYREF ZC3H13 PABPC4 HSPA4 DARS1 RPS3A PCBP2 DDX21 HNRNPR ELOC TRIM21 TUBA4A EIF4G1 TUBA1B TRAPPC2 HNRNPM DDX3Y U2AF2 KIF11 SEPTIN9 EXOSC4 IARS1 SEC31A
EHD2 HSPA8 YBX1 RIOK2 GAPVD1 TUBB7P LARS1 H2AC7 HSPA5 DDB1 EEF1A1 ACTG2 PAF1 H2BC10 CCT6A CCT5 HSPA2 HSPA1B TRAPPC1 VIRMA SRPK1 SYNCRIP PPP1CB CSTF2 SCYL2
HSP90AA1 ELOB TUBB4B POLR2D LMNA PDCD10 CSTF3 H4C1 RPLP1 THAP9 TRAFD1 RPL13 RPS14 CBLL1 TUBA1C WTAP EEF1A2 HECTD3 RPL7 HNRNPK HSP90B1 TOX4 TRAPPC10 RPL11 KLC3
TXN POLDIP3 PPP1CC LOC653155 RPS25 TRAPPC5 CCT4 CUL2 RPL31 RPL3 COPZ1 WDR82 RPS2 RPS8 RPL19 PAN3 PPP1R10 MEP1A PAN2 CBFA2T2 CSTF2T HSPA6 ACTC1 NUCLEOLIN STAT3
TRAPPC9 DDX17 DHX9 RARS1 RPS16 PLIN3 RPS18 HNRNPU VIM RPL30 TRIM34 TUBB2A FKBP15 RPS23 MARS1 ACTG1 PRPF19 EIF4A3 EPRS1 RPS3 RRM2 TUBB VCP HSPA1L CLTC
TUBA3E MAGED2 CCT2 CCT7 PABPC1 HSP90AB1 TUBB6
